# Erythrocytosis

Organism: Homo sapiens
Source: Enrichr library DisGeNET
Set type: genes associated with a disease
Resource: https://www.disgenet.org

Genes (12):
ACVRL1, CYB5R3, ENG, EPOR, FH, GH1, HBA1, HBB, JAK2, PKLR, SLC30A10, VHL
